Organism: Homo sapiens
Source: miEAA, miRTarBase mature

microRNAs (4):
hsa-miR-421, hsa-miR-335-5p, hsa-let-7b-5p, hsa-miR-197-3p

microRNA set: USO1
